Organism: Mus musculus
Source: Alliance of Genome Resources curated wild-type expression
Aspect: anatomical structure

Genes expressed here (443):
- Scn5a: (TS23, RNA in situ) PMID:21267068
- Sohlh1 (spermatogenesis and oogenesis specific basic helix-loop-helix 1): (TS23, RNA in situ) PMID:21267068
- Mmp9 (matrix metallopeptidase 9): (TS25, immunohistochemistry) PMID:12814946; (TS28, RNA in situ) PMID:9421432; 8 more
- Mir763: (TS23, RNA in situ) PMID:21267068
- Pik3c3: (TS23, RNA in situ) PMID:21267068
- Ift46: (TS25, RNA in situ) PMID:17720815
- Cyfip2: (TS23, RNA in situ) PMID:21267068
- Riox1: (TS26, RNA in situ) PMID:19927124
- Csgalnact1: (TS27, RT-PCR) PMID:21148564
- Csgalnact2: (TS27, RT-PCR) PMID:21148564
- Tmem97: (TS23, RNA in situ) PMID:21267068
- Pfkfb3: (TS23, RNA in situ) PMID:21267068
- Nrp2: (TS24, RNA in situ) PMID:11934855; (TS23, RNA in situ) PMID:11934855
- Irx5: (TS23, RNA in situ) PMID:21267068
- Prkg1: (TS27, immunohistochemistry) PMID:8953039
- Vcan: (TS23, immunohistochemistry) PMID:14620382
- Brpf3: (TS23, RNA in situ) PMID:21267068
- Stk35: (TS23, RNA in situ) PMID:21267068
- Snorc: (TS28, immunohistochemistry) PMID:21624478; (TS26, immunohistochemistry) PMID:21624478
- Mir218-1: (TS23, RNA in situ) PMID:21267068
- Ifi204 (interferon activated gene 204): (TS26, immunohistochemistry) PMID:18636074
- Upk2: (TS23, RNA in situ) PMID:21267068
- Mras: (TS25, immunohistochemistry) PMID:19800879
- Stard3nl: (TS23, RNA in situ) PMID:21267068
- Mmp8: (TS25, RT-PCR) PMID:29174564
- Runx3 (runt related transcription factor 3): (TS23, RNA in situ) PMID:21267068
- Galnt3 (polypeptide N-acetylgalactosaminyltransferase 3): (TS23, RNA in situ) PMID:25107907
- Mir700: (TS23, RNA in situ) PMID:21267068
- Hip1r: (TS23, RNA in situ) PMID:21267068
- Caly: (TS23, RNA in situ) PMID:21267068
- Tbcc (tubulin-specific chaperone C): (TS23, RNA in situ) PMID:21267068
- Col27a1: (TS27, immunohistochemistry) PMID:17331945; (TS28, immunohistochemistry) PMID:17331945; 1 more
- Csf1r: (TS26, RNA in situ) PMID:9421432; (TS23, RNA in situ) PMID:9421432; 3 more
- Vegfa: (TS24, RNA in situ) PMID:15465485; (TS25, RNA in situ) PMID:11472838; 7 more
- Col9a1: (TS23, RNA in situ) PMID:21267068
- Ehd4: (TS23, RNA in situ) PMID:21267068
- Epyc: (TS23, RNA in situ) PMID:21267068
- Mmp14: (TS28, RT-PCR) PMID:27085457; (TS25, RNA in situ) PMID:9325265; 1 more
- Grhl3: (TS24, RNA in situ) PMID:27802170
- Nans (N-acetylneuraminic acid synthase (sialic acid synthase)): (TS23, RNA in situ) PMID:21267068
- Slc44a1: (TS23, RNA in situ) PMID:21267068
- Ifi205: (TS23, RNA in situ) PMID:21267068
- Papss2: (TS27, RNA in situ) PMID:17436279; (TS23, RNA in situ) PMID:21267068
- Zfp932: (TS23, RNA in situ) PMID:21267068
- Mvk: (TS23, RNA in situ) PMID:21267068
- Smad1: (TS26, immunohistochemistry) PMID:25331953
- Rab11fip4 (RAB11 family interacting protein 4 (class II)): (TS23, RNA in situ) PMID:21267068
- Atf5: (TS28, RNA in situ) PMID:19712269; (TS27, RNA in situ) PMID:19712269
- Col10a1: (TS26, western) PMID:27012200; (TS27, RNA in situ) PMID:17436279; 59 more
- Spry2: (TS26, immunohistochemistry) PMID:31480885
- Ptgs2 (prostaglandin-endoperoxide synthase 2): (TS26, western) PMID:29174564; (TS25, RT-PCR) PMID:29174564
- Cops7b: (TS23, RNA in situ) PMID:21267068
- Il17rc: (TS23, RNA in situ) PMID:21267068
- Alox5: (TS25, RT-PCR) PMID:29174564
- Slc8a3 (solute carrier family 8 (sodium/calcium exchanger), member 3): (TS23, RNA in situ) PMID:21267068
- Msmp (microseminoprotein, prostate associated): (TS25, RT-PCR) PMID:29174564
- Runx1: (TS23, RNA in situ) PMID:21267068
- A530013C23Rik (RIKEN cDNA A530013C23 gene): (TS23, RNA in situ) PMID:21267068
- Zfp354c: (TS28, northern) PMID:12070276; (TS25, northern) PMID:12070276; 3 more
- Mepe: (TS28, northern) PMID:12421822; (TS28, immunohistochemistry) PMID:12421822
- Satb2 (special AT-rich sequence binding protein 2): (TS23, RNA in situ) PMID:21267068
- Evc2: (TS28, RNA in situ) PMID:12136126; (TS25, RNA in situ) PMID:12136126
- Alox5ap: (TS25, RT-PCR) PMID:29174564
- Smim14: (TS23, RNA in situ) PMID:21267068
- Ccl27al: (TS23, RNA in situ) PMID:21267068
- Shc4: (TS25, immunohistochemistry) PMID:21117147
- Mir511: (TS23, RNA in situ) PMID:21267068
- Thy1: (TS23, RNA in situ) PMID:21267068
- P3h1: (TS23, RNA in situ) PMID:21267068
- Fcgrt: (TS23, RNA in situ) PMID:21267068
- Mir375: (TS23, RNA in situ) PMID:21267068
- Marchf2 (membrane associated ring-CH-type finger 2): (TS23, RNA in situ) PMID:21267068
- Mir499: (TS23, RNA in situ) PMID:21267068
- Mir505: (TS23, RNA in situ) PMID:21267068
- Fkbp9: (TS23, RNA in situ) PMID:21267068
- Cd248: (TS23, RNA in situ) PMID:21267068
- Hif1a: (TS26, RT-PCR) PMID:31480885; (TS23, immunohistochemistry) PMID:22351759
- Klk7: (TS23, RNA in situ) PMID:21267068
- Alpl: (TS25, RT-PCR) PMID:29174564; (TS28, immunohistochemistry) PMID:24948010; 3 more
- Mir615: (TS23, RNA in situ) PMID:21267068
- Bhlhe40: (TS24, RNA in situ) PMID:15465485; (TS23, RNA in situ) PMID:15465485; 3 more
- Ptprv: (TS24, knock-in reporter) PMID:15042706; (TS23, RNA in situ) PMID:21267068
- Stmn3: (TS23, RNA in situ) PMID:21267068
- Cd44: (TS23, RNA in situ) PMID:21267068
- Atf4: (TS24, immunohistochemistry) PMID:19232401; (TS27, immunohistochemistry) PMID:19232401; 1 more
- Mir326: (TS23, RNA in situ) PMID:21267068
- Eln: (TS23, RNA in situ) PMID:21267068
- Aspn: (TS23, RNA in situ) PMID:11152695
- Mir218-2: (TS23, RNA in situ) PMID:21267068
- Bglap2: (TS28, RNA in situ) PMID:10495271; (TS25, RT-PCR) PMID:29174564; 6 more
- Matn1: (TS27, RNA in situ) PMID:28438606; (TS24, RNA in situ) PMID:8665920; 5 more
- Gpc1: (TS23, RNA in situ) PMID:21267068
- Hmga2: (TS23, RNA in situ) PMID:21267068
- Tcam1: (TS23, RNA in situ) PMID:21267068
- Stk32b: (TS23, RNA in situ) PMID:21267068
- Gsk3b: (TS26, immunohistochemistry) PMID:22761446
- Mettl22 (methyltransferase 22, Kin17 lysine): (TS23, RNA in situ) PMID:21267068
- Col11a1: (TS23, RNA in situ) PMID:21267068
- Hoxa11: (TS28, knock-in reporter) PMID:34010606; (TS27, knock-in reporter) PMID:34010606; 2 more
- Retnlg: (TS25, RT-PCR) PMID:29174564
- Stxbp6: (TS23, RNA in situ) PMID:21267068
- Cul7 (cullin 7): (TS23, RNA in situ) PMID:21267068
- Haus4 (HAUS augmin-like complex, subunit 4): (TS23, RNA in situ) PMID:21267068
- Lyz3: (TS23, RNA in situ) PMID:21267068
- Mir484: (TS23, RNA in situ) PMID:21267068
- Tent5a: (TS23, RNA in situ) PMID:21267068
- Vcl: (TS26, immunohistochemistry) PMID:22416133
- Fam167a: (TS23, RNA in situ) PMID:21267068
- Smad3: (TS27, immunohistochemistry) PMID:27741240; (TS24, immunohistochemistry) PMID:27741240
- Pop4: (TS23, RNA in situ) PMID:21267068
- Lypd10: (TS23, RNA in situ) PMID:21267068
- E330013P04Rik: (TS23, RNA in situ) PMID:21267068
- Mospd2: (TS23, RNA in situ) PMID:21267068
- Npr2: (TS23, RNA in situ) PMID:21267068
- Fry: (TS23, RNA in situ) PMID:21267068
- Mir503: (TS23, RNA in situ) PMID:21267068
- Magi1: (TS23, RNA in situ) PMID:21267068
- Hapln1: (TS27, RT-PCR) PMID:21148564; (TS23, RNA in situ) PMID:14620382; 1 more
- Unc5a: (TS23, RNA in situ) PMID:21267068
- Ccn4: (TS23, RNA in situ) PMID:21267068
- Abl2: (TS23, RNA in situ) PMID:21267068
- Mir292: (TS23, RNA in situ) PMID:21267068
- Matn4: (TS28, immunohistochemistry) PMID:11279097
- Cthrc1: (TS27, immunohistochemistry) PMID:16678498; (TS23, RNA in situ) PMID:21267068; 1 more
- Stfa3: (TS25, RT-PCR) PMID:29174564
- Atf6: (TS27, immunohistochemistry) PMID:26374329; (TS25, immunohistochemistry) PMID:26374329; 2 more
- Clca3a1: (TS23, RNA in situ) PMID:21267068
- Adrm1: (TS23, RNA in situ) PMID:21267068
- Fam174b: (TS23, RNA in situ) PMID:21267068
- Zfp469: (TS23, RNA in situ) PMID:21267068
- Peli2: (TS23, RNA in situ) PMID:21267068
- Magi3: (TS23, RNA in situ) PMID:21267068
- Stk36 (serine/threonine kinase 36): (TS23, RNA in situ) PMID:21267068
- Cpm: (TS23, RNA in situ) PMID:21267068
- Notch2: (TS28, western) PMID:18297083
- Opa3: (TS28, immunohistochemistry) PMID:27106103
- Ift140: (TS27, immunohistochemistry) PMID:31238004
- Rspry1: (TS26, immunohistochemistry) PMID:26365341
- Tmtc2: (TS23, RNA in situ) PMID:21267068
- Trnp1: (TS23, RNA in situ) PMID:21267068
- Smo: (TS24, RNA in situ) PMID:10208865
- Dcx: (TS28, immunohistochemistry) PMID:17897623
- Cadps2: (TS23, RNA in situ) PMID:21267068
- Plekhb1: (TS23, RNA in situ) PMID:21267068
- Rela: (TS26, immunohistochemistry) PMID:22761446
- Ascl2 (achaete-scute family bHLH transcription factor 2): (TS23, RNA in situ) PMID:21267068
- Gnb1: (TS23, RNA in situ) PMID:32928505; (TS23, knock-in reporter) PMID:32928505
- Metrnl: (TS23, RNA in situ) PMID:21267068
- Mia: (TS23, RNA in situ) PMID:21267068; (TS27, RNA in situ) PMID:11839810
- Rarg: (TS23, RNA in situ) PMID:19389355; (TS23, RNA in situ) PMID:21267068; 1 more
- Rara: (TS23, RNA in situ) PMID:19389355
- Mir300: (TS23, RNA in situ) PMID:21267068
- Sp7: (TS25, immunohistochemistry) PMID:19800879; (TS25, RT-PCR) PMID:29174564; 3 more
- Fgfr3: (TS26, RNA in situ) PMID:25446537
- Pdzrn4: (TS23, RNA in situ) PMID:21267068
- Cnmd (chondromodulin): (TS26, RNA in situ) PMID:10213384
- Pop5: (TS23, RNA in situ) PMID:21267068
- Ly86: (TS23, RNA in situ) PMID:21267068
- BC039771: (TS23, RNA in situ) PMID:21267068
- Adam12: (TS24, RNA in situ) PMID:9622634; (TS23, RNA in situ) PMID:21267068
- Reg4: (TS23, RNA in situ) PMID:21267068
- Dlx3: (TS28, western) PMID:24948010; (TS27, knock-in reporter) PMID:24948010; 1 more
- Fgfrl1: (TS23, RNA in situ) PMID:21267068
- Col19a1: (TS23, RNA in situ) PMID:21267068
- Tnc: (TS23, RNA in situ) PMID:21267068; (TS27, immunohistochemistry) PMID:34504132
- Ank: (TS28, RNA in situ) PMID:12056852; (TS25, RT-PCR) PMID:29174564; 1 more
- Nedd4: (TS23, RNA in situ) PMID:10842081
- Mink1: (TS26, immunohistochemistry) PMID:31647983; (TS24, immunohistochemistry) PMID:31647983
- Sult1c2: (TS23, RNA in situ) PMID:21267068
- Fabp5: (TS28, immunohistochemistry) PMID:24879443
- Mir501 (microRNA 501): (TS23, RNA in situ) PMID:21267068
- Kdelr2: (TS23, RNA in situ) PMID:21267068
- Twsg1 (twisted gastrulation BMP signaling modulator 1): (TS27, RNA in situ) PMID:16905550; (TS25, RNA in situ) PMID:16905550
- Mir34b: (TS23, RNA in situ) PMID:21267068
- Foxp1: (TS23, RNA in situ) PMID:21267068
- Fsd2: (TS23, RNA in situ) PMID:21267068
- Smpd3 (sphingomyelin phosphodiesterase 3, neutral): (TS23, RNA in situ) PMID:21267068
- Nrf1: (TS23, RNA in situ) PMID:21267068
- Bhlhb9: (TS23, RNA in situ) PMID:21267068
- H2-T22: (TS23, RNA in situ) PMID:21267068
- Kdr: (TS24, RNA in situ) PMID:11934855; (TS25, RNA in situ) PMID:11472838; 2 more
- Tgfbi: (TS24, RNA in situ) PMID:22972626; (TS23, RNA in situ) PMID:21267068; 1 more
- Crispld1: (TS23, RNA in situ) PMID:21267068
- Unc5c: (TS23, RNA in situ) PMID:21267068
- Runx2: (TS26, RNA in situ) PMID:10213384; (TS26, RNA in situ) PMID:9794229; 15 more
- Adamts12 (ADAM metallopeptidase with thrombospondin type 1 motif 12): (TS23, RNA in situ) PMID:21267068
- Kcnmb1: (TS23, RNA in situ) PMID:21267068
- Bmp2: (TS28, RT-PCR) PMID:17878071
- Mcf2: (TS23, RNA in situ) PMID:21267068
- Slc36a2: (TS23, RNA in situ) PMID:21267068
- Xbp1: (TS24, RNA in situ) PMID:7693055
- Chad: (TS23, RNA in situ) PMID:21267068
- Pappa2: (TS28, RT-PCR) PMID:21586553
- Slc22a6: (TS23, RNA in situ) PMID:21267068
- Ets2: (TS23, RNA in situ) PMID:21267068
- Suz12: (TS23, RNA in situ) PMID:21267068
- Tmc5: (TS23, RNA in situ) PMID:21267068
- Rit1: (TS23, RNA in situ) PMID:21267068
- Cd36: (TS23, RNA in situ) PMID:21267068
- Apba2: (TS23, RNA in situ) PMID:21267068
- Dnajc18: (TS23, RNA in situ) PMID:21267068
- Col1a1: (TS24, immunohistochemistry) PMID:34893625; (TS26, immunohistochemistry) PMID:20025746; 5 more
- Ces1g: (TS23, RNA in situ) PMID:21267068
- Creld2: (TS23, RNA in situ) PMID:21267068
- Mir140: (TS23, RNA in situ) PMID:21267068
- Klf4: (TS23, RNA in situ) PMID:21267068; (TS28, immunohistochemistry) PMID:28856432
- Bmp6: (TS26, RNA in situ) PMID:10213384; (TS24, RNA in situ) PMID:11133164
- Sox5 (SRY (sex determining region Y)-box 5): (TS25, RNA in situ) PMID:9755172; (TS24, immunohistochemistry) PMID:21262861
- Atp6v0d2 (ATPase, H+ transporting, lysosomal V0 subunit D2): (TS28, RT-PCR) PMID:27085457
- Arf4: (TS23, RNA in situ) PMID:21267068
- Apc2 (APC regulator of WNT signaling pathway 2): (TS23, RNA in situ) PMID:21267068
- Ss18l2: (TS23, RNA in situ) PMID:21267068
- Gadd45b: (TS23, immunohistochemistry) PMID:16144844
- Ppfibp2: (TS23, RNA in situ) PMID:21267068
- Tmc3: (TS23, RNA in situ) PMID:21267068
- Nexmif: (TS23, RNA in situ) PMID:21267068
- Pax2: (TS25, immunohistochemistry) PMID:30144446; (TS28, immunohistochemistry) PMID:30144446
- Mapk8ip2 (mitogen-activated protein kinase 8 interacting protein 2): (TS23, RNA in situ) PMID:21267068
- Ccn2: (TS23, RNA in situ) PMID:21267068
- P3h4: (TS27, RNA in situ) PMID:23959653
- Ctsb: (TS28, immunohistochemistry) PMID:24879443
- Cd200: (TS23, RNA in situ) PMID:21267068
- Fgf8: (TS23, RNA in situ) PMID:10381577
- Cdh13: (TS23, RNA in situ) PMID:21267068
- Creb1 (cAMP responsive element binding protein 1): (TS24, immunohistochemistry) PMID:11171337
- Mir493: (TS23, RNA in situ) PMID:21267068
- Col4a6 (collagen, type IV, alpha 6): (TS23, RNA in situ) PMID:21267068
- Slc9a2: (TS23, RNA in situ) PMID:21267068
- Gpr19: (TS23, RNA in situ) PMID:21267068
- Tbx4: (TS24, RNA in situ) PMID:22972626
- Nusap1: (TS28, western) PMID:20807801
- Fam91a1: (TS23, RNA in situ) PMID:21267068
- Snx19: (TS25, immunohistochemistry) PMID:19877062
- Zc3h18: (TS23, RNA in situ) PMID:21267068
- Sost: (TS27, immunohistochemistry) PMID:28794403; (TS26, RT-PCR) PMID:31480885; 4 more
- Dmp1: (TS28, knock-in reporter) PMID:14514755
- Ing4: (TS23, RNA in situ) PMID:21267068
- Deaf1: (TS23, RNA in situ) PMID:21267068
- Ccl27a: (TS23, RNA in situ) PMID:21267068
- Ctnnb1: (TS26, western) PMID:27012200; (TS26, immunohistochemistry) PMID:27012200; 1 more
- Mir540 (microRNA 540): (TS23, RNA in situ) PMID:21267068
- Mir676: (TS23, RNA in situ) PMID:21267068
- Tex48: (TS23, RNA in situ) PMID:21267068
- 2310057M21Rik: (TS23, RNA in situ) PMID:21267068
- Met: (TS25, RT-PCR) PMID:26637977; (TS23, RT-PCR) PMID:26637977; 2 more
- Mir331: (TS23, RNA in situ) PMID:21267068
- Rhbdl2: (TS23, RNA in situ) PMID:21267068
- Ano5: (TS26, immunohistochemistry) PMID:17418107
- Tmsb15l: (TS23, RNA in situ) PMID:21267068
- Cfap119: (TS23, RNA in situ) PMID:21267068
- Gsk3a: (TS26, immunohistochemistry) PMID:22761446
- Zfp449: (TS26, immunohistochemistry) PMID:25546433
- Ifitm5: (TS24, RNA in situ) PMID:18442316; (TS25, western) PMID:29174564; 3 more
- Ihh: (TS27, RNA in situ) PMID:17436279; (TS23, RNA in situ) PMID:15465485; 16 more
- Zpld1: (TS23, RNA in situ) PMID:21267068
- Lhx4: (TS23, RNA in situ) PMID:21267068
- Mir470: (TS23, RNA in situ) PMID:21267068
- Bglap: (TS23, immunohistochemistry) PMID:11804779; (TS28, immunohistochemistry) PMID:23652029; 9 more
- Rbp4: (TS28, immunohistochemistry) PMID:23224267; (TS26, immunohistochemistry) PMID:23224267; 3 more
- Tmem132d: (TS23, RNA in situ) PMID:21267068
- Acsbg1: (TS23, RNA in situ) PMID:21267068
- Zfp219: (TS23, immunohistochemistry) PMID:20940257
- Tmc1: (TS23, RNA in situ) PMID:21267068
- Ramp1: (TS23, RNA in situ) PMID:21267068
- Inhba: (TS25, RT-PCR) PMID:29174564
- Pebp4: (TS23, RNA in situ) PMID:21267068
- Fzr1: (TS23, RNA in situ) PMID:21267068
- Epb41l2: (TS23, RNA in situ) PMID:21267068
- Tmem119: (TS23, RNA in situ) PMID:21267068; (TS25, RNA in situ) PMID:20025746; 1 more
- Mir497: (TS23, RNA in situ) PMID:21267068
- Spmip6: (TS23, RNA in situ) PMID:21267068
- Esr1: (TS25, immunohistochemistry) PMID:18513276; (TS24, immunohistochemistry) PMID:18513276; 2 more
- Dcbld1: (TS23, RNA in situ) PMID:21267068
- E130006D01Rik: (TS23, RNA in situ) PMID:21267068
- Oas1a: (TS23, RNA in situ) PMID:21267068
- Emp3 (epithelial membrane protein 3): (TS23, RNA in situ) PMID:21267068
- Pecam1: (TS23, immunohistochemistry) PMID:22351759
- Crygd: (TS23, RNA in situ) PMID:21267068
- Dlx5: (TS28, northern) PMID:10075846
- Col1a2: (TS25, RNA in situ) PMID:8785585; (TS24, immunohistochemistry) PMID:34893625
- Gucy1a1: (TS23, RNA in situ) PMID:21267068
- Mir770: (TS23, RNA in situ) PMID:21267068
- Pdx1: (TS23, RNA in situ) PMID:21267068
- Cdkn1c: (TS23, RNA in situ) PMID:14512017
- Msrb3: (TS23, RNA in situ) PMID:21267068
- Dct: (TS23, RNA in situ) PMID:21267068
- Tsga10ip: (TS23, RNA in situ) PMID:21267068
- Creb3l1: (TS23, RNA in situ) PMID:21267068
- H4c3 (H4 clustered histone 3): (TS27, RNA in situ) PMID:23458899
- Hr: (TS24, RNA in situ) PMID:10536052; (TS26, RNA in situ) PMID:10536052
- Frmd8: (TS23, RNA in situ) PMID:21267068
- Atp6v1g1 (ATPase, H+ transporting, lysosomal V1 subunit G1): (TS28, RT-PCR) PMID:27085457
- Tut7: (TS23, RNA in situ) PMID:21267068
- Txlng: (TS27, immunohistochemistry) PMID:19232401; (TS28, immunohistochemistry) PMID:19232401; 1 more
- Lgals3: (TS28, immunohistochemistry) PMID:24879443; (TS24, RNA in situ) PMID:11133164
- Extl1: (TS23, RNA in situ) PMID:21267068
- Ttc16: (TS23, RNA in situ) PMID:21267068
- Adamts1: (TS27, RT-PCR) PMID:21148564
- Rarb: (TS23, RNA in situ) PMID:19389355
- Dkk1: (TS28, RNA in situ) PMID:16730481; (TS23, RNA in situ) PMID:21267068
- Scube2: (TS24, RNA in situ) PMID:21822616
- Aoc1l3: (TS23, RNA in situ) PMID:21267068
- Notch1: (TS28, western) PMID:18297083
- Colec12: (TS23, RNA in situ) PMID:21267068
- Bcl9l: (TS23, RNA in situ) PMID:21267068
- Mir320: (TS23, RNA in situ) PMID:21267068
- Ptch1: (TS26, immunohistochemistry) PMID:16355280; (TS23, RNA in situ) PMID:21267068; 5 more
- Bacc1: (TS23, RNA in situ) PMID:21267068
- Mir93: (TS23, RNA in situ) PMID:21267068
- Commd9: (TS23, RNA in situ) PMID:21267068
- Prkg2: (TS27, immunohistochemistry) PMID:8953039; (TS24, RNA in situ) PMID:8953039
- Clmb: (TS23, RNA in situ) PMID:21267068
- Unc5cl: (TS23, RNA in situ) PMID:21267068
- Trp53: (TS23, RNA in situ) PMID:14512017; (TS23, immunohistochemistry) PMID:14512017
- Mki67: (TS26, immunohistochemistry) PMID:29287114; (TS28, immunohistochemistry) PMID:29287114
- Igf1: (TS24, RNA in situ) PMID:24108661
- Mmp13 (matrix metallopeptidase 13): (TS23, RNA in situ) PMID:25092332; (TS23, RNA in situ) PMID:32928505; 10 more
- Prob1: (TS23, RNA in situ) PMID:21267068
- Entpd3 (ectonucleoside triphosphate diphosphohydrolase 3): (TS23, RNA in situ) PMID:21267068
- Panx3: (TS23, RNA in situ) PMID:21267068
- Hs3st1: (TS23, RNA in situ) PMID:21267068
- Rflna: (TS23, RNA in situ) PMID:21267068
- Plcg2: (TS23, RNA in situ) PMID:21267068
- Gpa33: (TS23, RNA in situ) PMID:21267068
- Mir671: (TS23, RNA in situ) PMID:21267068
- Csf1: (TS26, northern) PMID:9837769; (TS25, RNA in situ) PMID:9421432; 2 more
- Noa1: (TS23, RNA in situ) PMID:21267068
- Srprb: (TS23, RNA in situ) PMID:21267068
- Nr4a3: (TS25, RT-PCR) PMID:29174564
- Pcna: (TS28, western) PMID:20807801; (TS28, immunohistochemistry) PMID:22318228; 1 more
- Sox9: (TS26, immunohistochemistry) PMID:27012200; (TS26, immunohistochemistry) PMID:39832706; 11 more
- Timp3: (TS28, RNA in situ) PMID:28002442
- Lxn: (TS23, immunohistochemistry) PMID:19059214
- Skint4: (TS23, RNA in situ) PMID:21267068
- Phex (phosphate regulating endopeptidase homolog, X-linked): (TS28, immunohistochemistry) PMID:11811562
- Pcp4: (TS23, RNA in situ) PMID:21267068
- Mmp11: (TS24, RNA in situ) PMID:7743938
- Vill: (TS23, RNA in situ) PMID:21267068
- Pcdhb10: (TS23, RNA in situ) PMID:21267068
- Col2a1: (TS23, immunohistochemistry) PMID:32928505; (TS27, RNA in situ) PMID:23458899; 33 more
- Fam163b: (TS23, RNA in situ) PMID:21267068
- Tppp3: (TS23, RNA in situ) PMID:21267068
- Copb1: (TS23, RNA in situ) PMID:21267068
- Ppard: (TS28, immunohistochemistry) PMID:24879443
- Krt27: (TS23, RNA in situ) PMID:21267068
- Bcl2: (TS24, RNA in situ) PMID:8895385
- Sox6: (TS24, immunohistochemistry) PMID:21262861; (TS25, RNA in situ) PMID:9755172; 1 more
- Mir34c (microRNA 34c): (TS23, RNA in situ) PMID:21267068
- Kif5a: (TS23, RNA in situ) PMID:21267068
- Hhip: (TS23, RNA in situ) PMID:21267068
- Hck: (TS23, RNA in situ) PMID:21267068
- Dad1: (TS23, RNA in situ) PMID:21267068
- Setdb1: (TS27, immunohistochemistry) PMID:23652029
- U2af1: (TS23, RNA in situ) PMID:21267068
- Acp5 (acid phosphatase 5, tartrate resistant): (TS25, RT-PCR) PMID:29174564; (TS26, RNA in situ) PMID:9421432; 5 more
- Mir532: (TS23, RNA in situ) PMID:21267068
- Bmp5: (TS23, RNA in situ) PMID:21267068
- Stx11: (TS23, RNA in situ) PMID:21267068
- Tnfsf4: (TS23, RNA in situ) PMID:21267068
- Arhgap27: (TS23, RNA in situ) PMID:21267068
- Gxylt2: (TS23, RNA in situ) PMID:21267068
- Wwp2: (TS23, RNA in situ) PMID:21267068
- Calcr: (TS23, RT-PCR) PMID:9886862; (TS28, RT-PCR) PMID:9886862
- Shc2: (TS23, RNA in situ) PMID:21267068
- Atp6v0a2: (TS23, RNA in situ) PMID:21267068
- Tnfrsf11a: (TS26, RT-PCR) PMID:31480885; (TS26, immunohistochemistry) PMID:31480885; 1 more
- Tnfsf11: (TS26, immunohistochemistry) PMID:31480885; (TS26, RT-PCR) PMID:31480885; 2 more
- Cspg4: (TS23, RNA in situ) PMID:21267068
- Lars1: (TS23, RNA in situ) PMID:21267068
- Hspa5: (TS25, RNA in situ) PMID:26370957; (TS23, RNA in situ) PMID:26370957; 1 more
- Acan: (TS27, western) PMID:21148564; (TS27, RT-PCR) PMID:21148564; 11 more
- Slc26a2: (TS23, RNA in situ) PMID:21267068
- Adamts5: (TS27, RT-PCR) PMID:21148564; (TS26, immunohistochemistry) PMID:31647983
- Cenps: (TS23, RNA in situ) PMID:21267068
- Ssr1: (TS23, RNA in situ) PMID:21267068
- Mir668: (TS23, RNA in situ) PMID:21267068
- Wscd2: (TS23, RNA in situ) PMID:21267068
- P4ha3 (procollagen-proline, 2-oxoglutarate 4-dioxygenase (proline 4-hydroxylase), alpha polypeptide III): (TS23, RNA in situ) PMID:21267068
- Flt1 (FMS-like tyrosine kinase 1): (TS24, RNA in situ) PMID:11934855; (TS25, RNA in situ) PMID:11472838; 2 more
- Grm4: (TS23, RNA in situ) PMID:21267068
- mt-Co2: (TS28, immunohistochemistry) PMID:25321476
- Nom1: (TS23, RNA in situ) PMID:21267068
- Pappa: (TS27, RT-PCR) PMID:14973274; (TS28, RT-PCR) PMID:21586553
- Rsph1: (TS23, RNA in situ) PMID:21267068
- Cdkl4: (TS23, RNA in situ) PMID:21267068
- Smad2: (TS24, immunohistochemistry) PMID:27741240; (TS28, immunohistochemistry) PMID:31647983; 1 more
- Cd59a (CD59a antigen): (TS23, RNA in situ) PMID:21267068
- Maf: (TS24, RNA in situ) PMID:14512017; (TS25, RNA in situ) PMID:14512017; 3 more
- Itpr3: (TS23, RNA in situ) PMID:21267068
- Pcdhga12: (TS23, RNA in situ) PMID:21267068
- Pdc: (TS23, RNA in situ) PMID:21267068
- Fgf23 (fibroblast growth factor 23): (TS28, immunohistochemistry) PMID:28794403; (TS27, immunohistochemistry) PMID:28794403; 1 more
- Klf9: (TS23, RNA in situ) PMID:21267068
- Mir697: (TS23, RNA in situ) PMID:21267068
- Myb: (TS26, RNA in situ) PMID:25845979
- Abtb2 (ankyrin repeat and BTB domain containing 2): (TS23, RNA in situ) PMID:21267068
- Ibsp: (TS25, RT-PCR) PMID:29174564; (TS24, RNA in situ) PMID:10213384; 1 more
- Ndufb11b: (TS23, RNA in situ) PMID:21267068
- Cdkn3: (TS23, RNA in situ) PMID:21267068
- Ctsk: (TS28, RT-PCR) PMID:27085457
- Gli1: (TS23, RNA in situ) PMID:21267068
- Acot6: (TS23, RNA in situ) PMID:21267068
- Ltv1 (LTV1 ribosome biogenesis factor): (TS23, RNA in situ) PMID:21267068
- Rap1gap: (TS23, RNA in situ) PMID:21267068
- Synpo: (TS23, RNA in situ) PMID:21267068
- Mir350: (TS23, RNA in situ) PMID:21267068
- Ubxn10: (TS23, RNA in situ) PMID:21267068
- Fmod: (TS23, RNA in situ) PMID:21267068
- Slc39a14: (TS23, RNA in situ) PMID:21267068
- Tmem50b: (TS23, RNA in situ) PMID:21267068
- Daam2: (TS23, RNA in situ) PMID:21267068
- Plcd1: (TS23, RNA in situ) PMID:21267068
- Lpar4: (TS23, RNA in situ) PMID:21267068
- Plagl1: (TS23, RNA in situ) PMID:19389355
- Mdfi: (TS23, RNA in situ) PMID:21267068
- Ebi3: (TS23, RNA in situ) PMID:21267068
- Osr2 (odd-skipped related 2): (TS27, RNA in situ) PMID:23872338
- Mir721 (microRNA 721): (TS23, RNA in situ) PMID:21267068
- Casp3: (TS24, immunohistochemistry) PMID:15936336
- Tnfaip1 (tumor necrosis factor, alpha-induced protein 1 (endothelial)): (TS23, RNA in situ) PMID:21267068
- Pcsk6 (proprotein convertase subtilisin/kexin type 6): (TS23, RNA in situ) PMID:21267068
- Phospho1: (TS23, RNA in situ) PMID:21267068
- Gprin1: (TS23, RNA in situ) PMID:21267068
- Fancc: (TS27, RNA in situ) PMID:8789444; (TS24, RNA in situ) PMID:8789444
- Cebpz (CCAAT/enhancer binding protein zeta): (TS23, RNA in situ) PMID:21267068
- Ostn: (TS24, RNA in situ) PMID:14523025; (TS28, immunohistochemistry) PMID:14523025
- Trpv4 (transient receptor potential cation channel, subfamily V, member 4): (TS23, RNA in situ) PMID:21267068
- Igf1r: (TS24, immunohistochemistry) PMID:24108661
- Igfbp2: (TS24, RNA in situ) PMID:24108661
- Pthlh: (TS28, knock-in reporter) PMID:16355280; (TS26, knock-in reporter) PMID:16355280; 5 more
- Cytl1: (TS23, RNA in situ) PMID:21267068
- Mir509: (TS23, RNA in situ) PMID:21267068
- C1qtnf7: (TS23, RNA in situ) PMID:21267068
- Ctdnep1: (TS27, knock-in reporter) PMID:25155999
- Spp1: (TS23, RNA in situ) PMID:14512017; (TS28, RNA in situ) PMID:12135917; 9 more
- Fzd9: (TS23, RNA in situ) PMID:21267068
- Cfh: (TS23, RNA in situ) PMID:21267068
- Ndufv2: (TS23, RNA in situ) PMID:21267068
- Tnfrsf11b: (TS26, northern) PMID:9837769; (TS28, RT-PCR) PMID:27085457; 2 more
- Itga10: (TS23, RNA in situ) PMID:21267068
- Cit: (TS23, RNA in situ) PMID:21267068
- Pth1r: (TS24, immunohistochemistry) PMID:8895385; (TS23, RNA in situ) PMID:32928505; 4 more
- Actrt2: (TS23, RNA in situ) PMID:21267068

Further genes annotated to more specific terms (5):
Pim2, Timp1, Ucma, Htra1, Timp2

Structure: tibia
Identifier: EMAPA:19142
Parent terms: is a hindlimb long bone; is a lower leg bone; part of lower leg
Child terms with annotated genes: tibia diaphysis (2); tibia epiphysis (24); tibia metaphysis (3)
